# pancreatic agenesis

Organism: Homo sapiens
Source: Rat Genome Database disease ontology annotations
Evidence codes: EXP inferred from experiment; IAGP association of genotype and phenotype

A pancreas disease that is characterized by the failure of the pancreas to develop prior to birth.

Genes annotated directly (4):
- AP1S1 (adaptor related protein complex 1 subunit sigma 1): IAGP from ClinVar PMID:19057675
- GATA6 (GATA binding protein 6): EXP from CTD PMID:22158542
- PDX1 (pancreatic and duodenal homeobox 1): EXP from CTD PMID:22158542; IAGP from ClinVar PMID:19817786; IAGP from ClinVar PMID:21569088; 2 more
- PTF1A (pancreas associated transcription factor 1a): EXP from CTD PMID:15543146

Further genes annotated to more specific terms (1):
ZNF808

Identifier: DOID:0050877
Synonyms: congenital pancreatic agenesis; congenital pancreatic hypoplasia; PAGEN; pancreatic hypoplasia
Parent terms: is a pancreas disease
Child terms with annotated genes: pancreatic agenesis 2 (1); pancreatic agenesis 1 (1); pancreatic hypoplasia-diabetes-congenital heart disease syndrome (1); Pancreatic Agenesis 3 (1)
